Organism: Homo sapiens
Source: LncTarD

Positively regulated targets (1):
- LMX1A (LIM homeobox transcription factor 1 alpha): Gastric cancer, ceRNA(miR-9), cell proliferation(+);cell migration(+);cell invasion(+); PMID 31822638

Regulator (lncRNA or gene): LINC00682 (long independently transcribed non-coding RNA 682)
